# Plasmacytoid Dendritic cells, Immune_plus

Organism: Homo sapiens
Source: ScType database
Tissue: Immune_plus

Expressed markers (28):
ASIP, MYMX, HLA-DPB1, EPHA2, KRT5, CD83, CST3, TPM2, SCARA5, NRP1, HLA-DQA1, HLA-DR, CD1C, IL3RA, LRRC26, ITGAX, SHD, CLEC4C, GPM6B, CLEC10A, KCNA5, NTM, HLA-DPA1, CD86, CD80,
CD40, SCT, CD1A
